Transcription factor: NXF1 (nuclear RNA export factor 1)
Species: Homo sapiens
Database: TransmiR v3, ChIP-seq

Level 1: binding at a predicted promoter (1):
hsa-mir-12136
